Set: NCI-H2198
Species: Homo sapiens
Database: Harmonizome dataset Klijn et al., Nat. Biotechnol., 2015 Cell Line Gene Mutation Profiles
Description: disease: carcinoma; small cell lung cancer (lung primary) (Cell Line Ontology, CLO_0008064)
Set type: cell line
Association: gene-cell line associations by mutation of gene in cell line
Measurement: single nucleotide polymorphism by microarray

Genes (143):
- KIDINS220 (kinase D interacting substrate 220)
- ARHGAP17 (Rho GTPase activating protein 17)
- CHPT1 (choline phosphotransferase 1)
- ADCY5 (adenylate cyclase 5)
- SEZ6L (seizure related 6 homolog like)
- HLA-DRB4 (major histocompatibility complex, class II, DR beta 4)
- RHBDD1 (rhomboid domain containing 1)
- GTF3C3 (general transcription factor IIIC subunit 3)
- ACVR1B (activin A receptor type 1B)
- UTP20 (UTP20 small subunit processome component)
- SEC63 (SEC63 protein translocation regulator)
- CLDN11 (claudin 11)
- PRP4K (pre-mRNA processing factor kinase PRP4K)
- FIGN (fidgetin, microtubule severing factor)
- KAT14 (lysine acetyltransferase 14)
- KLRC1 (killer cell lectin like receptor C1)
- RPL30 (ribosomal protein L30)
- PRDM10 (PR/SET domain 10)
- TP53 (tumor protein p53)
- UBE3A (ubiquitin protein ligase E3A)
- FAM120A (family with sequence similarity 120 member A)
- COL12A1 (collagen type XII alpha 1 chain)
- SCUBE1 (signal peptide, CUB domain and EGF like domain containing 1)
- SIPA1L3 (signal induced proliferation associated 1 like 3)
- EIF3C (eukaryotic translation initiation factor 3 subunit C)
- XPO4 (exportin 4)
- NIBAN2 (niban apoptosis regulator 2)
- HRCT1 (histidine rich carboxyl terminus 1)
- ANKHD1-EIF4EBP3 (ANKHD1-EIF4EBP3 readthrough)
- TRMU (tRNA mitochondrial 2-thiouridylase)
- PROSER3 (proline and serine rich 3)
- SNAPC4 (small nuclear RNA activating complex polypeptide 4)
- IRF8 (interferon regulatory factor 8)
- PEX10 (peroxisomal biogenesis factor 10)
- SEC23A (SEC23 homolog A, COPII component)
- HELZ2 (helicase with zinc finger 2)
- ADAMTS7 (ADAM metallopeptidase with thrombospondin type 1 motif 7)
- CDCA8 (cell division cycle associated 8)
- MEGF8 (multiple EGF like domains 8)
- ESPL1 (extra spindle pole bodies like 1, separase)
- MACF1 (microtubule actin crosslinking factor 1)
- ERBB4 (erb-b2 receptor tyrosine kinase 4)
- RPS6KA4 (ribosomal protein S6 kinase A4)
- ADIPOR2 (adiponectin receptor 2)
- PPP2R5D (protein phosphatase 2 regulatory subunit B'delta)
- CELSR2 (cadherin EGF LAG seven-pass G-type receptor 2)
- ARHGAP32 (Rho GTPase activating protein 32)
- TSHZ1 (teashirt zinc finger homeobox 1)
- CDK12 (cyclin dependent kinase 12)
- PPFIA4 (PPFI scaffold protein A4)
- HTT (huntingtin)
- SF3B3 (splicing factor 3b subunit 3)
- GSDMD (gasdermin D)
- TXNRD1 (thioredoxin reductase 1)
- SLC22A23 (solute carrier family 22 member 23)
- GDF10 (growth differentiation factor 10)
- TACC1 (transforming acidic coiled-coil containing protein 1)
- NWD1 (NACHT and WD repeat domain containing 1)
- PLCB4 (phospholipase C beta 4)
- PSMA2 (proteasome 20S subunit alpha 2)
- MPP2 (MAGUK p55 scaffold protein 2)
- RSRC1 (arginine and serine rich coiled-coil 1)
- TTC21A (tetratricopeptide repeat domain 21A)
- FLVCR2 (FLVCR choline and putative heme transporter 2)
- PNPLA7 (patatin like domain 7, lysophospholipase)
- PLA2G4F (phospholipase A2 group IVF)
- AP1G2 (adaptor related protein complex 1 subunit gamma 2)
- CYFIP2 (cytoplasmic FMR1 interacting protein 2)
- ZNF462 (zinc finger protein 462)
- CNTNAP5 (contactin associated protein family member 5)
- PTCH1 (patched 1)
- HECTD1 (HECT domain E3 ubiquitin protein ligase 1)
- MYO7A (myosin VIIA)
- SPTY2D1 (SPT2 chromatin protein domain containing 1)
- SACK1H (scaffolding CK1 anchoring protein H)
- SHPRH (SNF2 histone linker PHD RING helicase)
- ANKHD1 (ankyrin repeat and KH domain containing 1)
- MDN1 (midasin AAA ATPase 1)
- SH3RF2 (SH3 domain containing ring finger 2)
- RNF213 (ring finger protein 213)
- KCMF1 (potassium channel modulatory factor 1)
- USP28 (ubiquitin specific peptidase 28)
- ZNF853 (zinc finger protein 853)
- FBP1 (fructose-bisphosphatase 1)
- STING1 (stimulator of interferon response cGAMP interactor 1)
- GGCT (gamma-glutamylcyclotransferase)
- NDUFS8 (NADH:ubiquinone oxidoreductase core subunit S8)
- PCDHGB7 (protocadherin gamma subfamily B, 7)
- LTBP4 (latent transforming growth factor beta binding protein 4)
- USP43 (ubiquitin specific peptidase 43)
- EHHADH (enoyl-CoA hydratase and 3-hydroxyacyl CoA dehydrogenase)
- ARMCX4 (armadillo repeat containing X-linked 4)
- SH2D3A (SH2 domain containing 3A)
- FAM131B (family with sequence similarity 131 member B)
- ADAMTS13 (ADAM metallopeptidase with thrombospondin type 1 motif 13)
- SUOX (sulfite oxidase)
- ECE2 (endothelin converting enzyme 2)
- CAMTA1 (calmodulin binding transcription activator 1)
- FANCG (FA complementation group G)
- NME5 (NME/NM23 family member 5)
- FDFT1 (farnesyl-diphosphate farnesyltransferase 1)
- PDE1A (phosphodiesterase 1A)
- FAABTP (fatty acid amide binding transmembrane protein)
- C9orf72 (C9orf72-SMCR8 complex subunit)
- PCDHB13 (protocadherin beta 13)
- KLHDC8B (kelch domain containing 8B)
- GLTP (glycolipid transfer protein)
- CUL5 (cullin 5)
- DLG4 (discs large MAGUK scaffold protein 4)
- PCNX3 (pecanex 3)
- MTMR7 (myotubularin related protein 7)
- KMT2D (lysine methyltransferase 2D)
- A1BG (alpha-1-B glycoprotein)
- SNX16 (sorting nexin 16)
- RAET1G (retinoic acid early transcript 1G)
- MYH3 (myosin heavy chain 3)
- WNT4 (Wnt family member 4)
- RNF19B (ring finger protein 19B)
- R3HCC1 (R3H domain and coiled-coil containing 1)
- ALG10 (ALG10 alpha-1,2-glucosyltransferase)
- NADK (NAD kinase)
- LMBRD1 (LMBR1 domain containing 1)
- ARHGEF40 (Rho guanine nucleotide exchange factor 40)
- BOD1L1 (biorientation of chromosomes in cell division 1 like 1)
- ZNF605 (zinc finger protein 605)
- MPDZ (multiple PDZ domain crumbs cell polarity complex component)
- PDE8B (phosphodiesterase 8B)
- ARL17A (ARF like GTPase 17A)
- WWP1 (WW domain containing E3 ubiquitin protein ligase 1)
- KCNJ6 (potassium inwardly rectifying channel subfamily J member 6)
- MMD (monocyte to macrophage differentiation associated)
- ALKBH7 (alkB homolog 7, RNA demethylase)
- L3MBTL3 (L3MBTL histone methyl-lysine binding protein 3)
- RPRD2 (regulation of nuclear pre-mRNA domain containing 2)
- PLIN4 (perilipin 4)
- COL6A1 (collagen type VI alpha 1 chain)
- CDC25A (cell division cycle 25A)
- TNR (tenascin R)
- OSCP1 (organic solute carrier partner 1)
- B3GNT2 (UDP-GlcNAc:betaGal beta-1,3-N-acetylglucosaminyltransferase 2)
- ARHGEF11 (Rho guanine nucleotide exchange factor 11)
- REEP1 (receptor accessory protein 1)
- GRK3 (G protein-coupled receptor kinase 3)
